GO term: monocyte activation involved in immune response
Species: Sus scrofa
Database: Gene Ontology annotations
Description: The change in morphology and behavior of a monocyte resulting from exposure to a cytokine, chemokine, cellular ligand, or soluble factor, leading to the initiation or perpetuation of an immune response.
Identifier: GO:0002280
Parent terms: is a myeloid cell activation involved in immune response; is a monocyte activation
Aspect: biological process
Evidence codes: IEA electronic annotation

Genes annotated directly (1):
- DYSF (dysferlin): involved in, IEA
